Phenotype: trigonocephaly
Species: Mus musculus
Database: Mouse Genome Informatics, Mammalian Phenotype annotations of single-gene genotypes
Description: presence of a wedge-shaped, or triangular head, with the apex of the triangle at the midline of the forehead and the base of the triangle at the occiput; trigonocephaly can be caused by premature fusion of the metopic suture
Identifier: MP:0030368
Synonyms: triangular cranium shape; triangular skull shape; wedge shaped cranium; wedge shaped skull
Parent terms: is a abnormal head shape

Genes whose perturbation gives this phenotype (1):
- Frem1 (Fras1 related extracellular matrix protein 1): Frem1<bat>/Frem1<bat> PMID:21931569; Frem1<bat>/Frem1<+> PMID:21931569
